# PADI4

Organism: Homo sapiens
Source: Harmonizome dataset Pathway Commons Protein-Protein Interactions
Set type: interacting protein
Association: protein-protein associations from low-throughput or high-throughput protein-protein interaction data
Measurement: association by data aggregation

peptidyl arginine deiminase, type IV. This gene is a member of a gene family which encodes enzymes responsible for the conversion of arginine residues to citrulline residues. This gene may play a role in granulocyte and macrophage development leading to inflammation and immune response. [provided by RefSeq, Jul 2008] (NCBI Entrez Gene Database, 23569)

Genes (14):
APP, H3-4, HDAC1, ING4, NPM1, TFF1, LRRK2, TP53, H4C6, ELK1, FBXO25, HDAC2, DNPEP, H3C15

Link: http://www.ncbi.nlm.nih.gov/gene/23569
